# pontocerebellar hypoplasia type 2F

Organism: Xenopus laevis
Source: Alliance of Genome Resources disease annotations
Evidence codes: IEA electronic annotation

A pontocerebellar hypoplasia type 2 characterized by progressive microcephaly and variable neurologic signs and symptoms that has material basis in homozygous or compound heterozygous mutation in the TSEN15 gene on chromosome 1q25.3.

Associated genes (1):
- tsen15.S (tRNA splicing endonuclease subunit 15 S homeolog): implicated via orthology, IEA based on TSEN15 (Hsa)

Identifier: DOID:0112329
Synonyms: PCH2F
Parent terms: is a autosomal recessive disease; is a pontocerebellar hypoplasia type 2
